# NR2F2

Organism: Homo sapiens
Source: Harmonizome dataset TRANSFAC Curated Transcription Factor Targets
Set type: transcription factor
Association: target gene-transcription factor associations from low-throughput or high-throughput transcription factor functional studies
Measurement: association by data aggregation

nuclear receptor subfamily 2, group F, member 2. This gene encodes a member of the steroid thyroid hormone superfamily of nuclear receptors. The encoded protein is a ligand inducible transcription factor that is involved in the regulation of many different genes. Alternate splicing results in multiple transcript variants. [provided by RefSeq, Mar 2010] (NCBI Entrez Gene Database, 7026)

Genes (247):
A1CF, ABTB2, ACOT8, ADAMTS19, ADGRA2, AGPS, AOC2, AP1B1, ARFGEF2, ARHGEF7, ARL6IP1, ARRDC1-AS1, ASXL1, ATAT1, ATN1, ATP5PO, BAALC, BABAM2, BCAM, BIN3, BLTP3A, BNIP3, BOK, BPIFA2, C14orf132,
C1orf116, C2CD2L, CALHM1, CALM1, CBLN4, CCL15, CCP110, CDIN1, CDK16, CDX1, CELF3, CKAP4, CKMT1A, CKMT1B, CLCN2, CLDN10, CLDN15, CLIP3, CLRN3, CNOT9, CNTFR, CRABP2, CSF2, CSRNP3, CTAG2,
CUTA, CYP26A1, DCHS1, DCTN1, DCTN2, DIDO1, DIS3L, DMD, DNAJA2, DNMT3A, DPF3, DUSP3, EEF1B2, EFEMP1, EFNB3, EIF4G1, EMG1, ERBB2, ESRRA, F12, FAM20C, FANCB, FBLN1, FGF9, FGFR3,
FKBP5, GBF1, GDNF, GDPD2, GOLGA4, GRPEL1, GTF3C2, HIBADH, HMGCS2, HNF1A, HOXA3, HOXB3, HOXB6, HOXC13, HOXD3, HS6ST2, HSD17B8, HSPD1, HSPE1, ID1, IFFO1, IGF2BP1, INHBC, KCNE5, KCNK10,
KIF6, KRTAP15-1, LAMP2, LGI4, LMO3, LMOD3, LMX1B, LRP1, LRRN1, LYSMD1, MAP2K3, MAP3K11, MARK2, MASP2, MED8, MICAL2, MIR22HG, MLST8, MOSPD1, MOSPD2, MREG, MRPL11, MSRB1, MTTP, MYH10,
NCDN, NDUFS1, NEDD9, NET1, NEUROG2, NFE2L2, NFE2L3, NHERF4, NPHP4, NPSR1-AS1, NR2C1, NR2F1, NR2F6, NRAP, NUDCD1, NUDT22, OTUD7B, OVOL1, PAK1IP1, PAN2, PAPLN, PAX7, PCBP4, PCDH7, PDLIM7,
PDZK1, PFN1, PGF, PHB2, PIPOX, PLA2G2F, PLCD4, PLEC, PNPLA2, POLR2H, POU5F1, PPARGC1A, PPP1R14D, PPTC7, PRDM1, PRDM16, PRMT1, PRODH2, PRR14, PRR7, PRRX2, PSMF1, PTCHD4, PTH1R, PTPRG,
RAPGEF6, RASAL1, RBBP6, RBKS, RBMS1, REST, RPRD1B, RTN4, RTP3, SATB1, SCNM1, SEC16B, SEC22B, SELENOI, SHFL, SLC23A3, SLC25A1, SLC25A35, SLC25A51, SLC39A5, SLC7A7, SLC7A9, SLTM, SMG5, SMTN,
SMYD5, SNAP25, SOD1, SOX5, SPEF1, SPSB2, SRSF6, SS18, SSH2, STMN2, STOML2, SYT4, TCN2, TIMELESS, TLK2, TMED4, TMEM79, TNNI1, TOM1L2, TOMM70, TP53, TREX1, TRPT1, TTI1, TTYH1,
TTYH2, U2AF1L4, UBE2K, UBE2R2, UQCR10, USP12, USP37, VCL, VTA1, WBP2NL, WDR81, WFIKKN2, WRAP53, YBX2, YPEL3, ZBTB12, ZBTB40, ZBTB45, ZFHX3, ZIC4, ZNF597, ZSWIM3

Link: http://www.ncbi.nlm.nih.gov/gene/7026
